Set: GOMF_TROPONIN_C_BINDING
Species: Mus musculus
Database: MSigDB 2026.2.Mm, GO molecular function
Description: troponin C binding
Exact source: GO:0030172

Members (5):
Tnni1, Tnni2, Tnni3, Tnnt2, Tnnt3
